Organism: Rattus norvegicus
Source: Gene Ontology annotations
Aspect: biological process
Evidence codes: IDA direct assay; IMP mutant phenotype; ISO sequence orthology

Genes annotated directly (6):
- Npy5r (neuropeptide Y receptor Y5): involved in, IMP PMID:18805447
- Adcyap1 (adenylate cyclase activating polypeptide 1): involved in, IDA PMID:17698245
- Npy1r (neuropeptide Y receptor Y1): involved in, IMP PMID:18805447
- Npy (neuropeptide Y): involved in, IDA PMID:18805447
- Fcgr2b (Fc gamma receptor 2B): acts upstream of or within, ISO
- Selenos (selenoprotein S): involved in, ISO

Further genes annotated to more specific terms (2):
- Spn (sialophorin)
- Il20rb (interleukin 20 receptor subunit beta)

GO term: negative regulation of acute inflammatory response to antigenic stimulus
Any process that stops, prevents, or reduces the frequency, rate, or extent of an acute inflammatory response to an antigenic stimulus.
Identifier: GO:0002865
Synonyms: down regulation of acute inflammatory response to antigenic stimulus; down-regulation of acute inflammatory response to antigenic stimulus; downregulation of acute inflammatory response to antigenic stimulus
Parent terms: is a negative regulation of acute inflammatory response; is a negative regulation of inflammatory response to antigenic stimulus; is a regulation of acute inflammatory response to antigenic stimulus
Regulates: negatively regulates acute inflammatory response to antigenic stimulus
Child terms with annotated genes: negative regulation of hypersensitivity (3)
